# PD233732

Organism: Homo sapiens
Source: Probes & Drugs

Targets (10):
- ALDH1A1 (aldehyde dehydrogenase 1 family member A1): biochemical pActivity 5.15
- FBXO3 (F-box protein 3): biochemical pActivity 4.45
- FFP: biochemical pActivity 4.7
- IMPA1 (inositol monophosphatase 1): biochemical pActivity 4.55
- KDM4E (lysine demethylase 4E): biochemical pActivity 4.55
- KMT2A (lysine methyltransferase 2A): biochemical pActivity 4.4
- MAPT (microtubule associated protein tau): biochemical pActivity 4.85
- MEN1 (menin 1): biochemical pActivity 4.4
- RORC (RAR related orphan receptor C): biochemical pActivity 4.8
- TGR: biochemical pActivity 5.35
